Set: polynucleotide adenylyltransferase activity (GO:0004652)
Species: Caenorhabditis elegans
Database: WormEnrichr library GO Molecular Function GeneRIF Predicted zscore
Set type: genes predicted for the term from their co-expression with genes already linked to it

Genes (200):
C14B1.7, oma-2, R119.1, cpb-3, F54E12.2, dock-11, lotr-1, sel-5, hcp-1, msh-6, glh-2, egg-3, R04D3.3, inpp-4B, rcor-1, puf-3, glp-1, egg-6, nefr-1, ubxn-3, W06B4.1, parp-1, psme-4, hrde-1, memi-2,
K12D12.5, R07B7.2, F55A11.7, nemp-1, mrp-7, H05L14.2, slmp-1, egg-1, pipp-4P, usip-1, Y43E12A.3, acs-13, mip-2, oops-1, acs-4, H04D03.2, pod-1, ect-2, zwl-1, wee-1.3, such-1, tcc-1, D1044.6, pygl-1, mrp-4,
npp-14, pup-2, nos-3, F56C9.6, ztf-20, nos-1, cpg-1, K09E3.7, pold-1, elli-1, wago-1, Y54G11A.1, mex-1, Y73B3A.1, cey-2, ntl-2.2, C50E3.5, xnd-1, T23H2.3, gls-1, C06A1.4, wago-4, ptr-2, sumv-1, kca-1,
rnp-8, wdr-5.3, plk-3, puf-5, F31F6.2, duo-1, gla-3, cept-2, Y56A3A.16, cyp-31A3, tbc-2, car-1, C27D9.1, gfat-2, egg-5, maph-1.2, F43D2.2, puf-7, M106.2, puf-11, Y57A10A.31, chl-1, F45F2.10, gyg-2, egg-4,
efa-6, par-4, ced-3, ifet-1, F26G1.1, F31F6.1, Y65A5A.2, mre-11, cdc-25.1, K11H3.8, dgtr-1, zipt-7.1, egg-2, dna-2, T07C4.3, puf-8, apx-1, gln-5, cyp-31A2, sep-1, rpn-2, plk-2, rga-3, F41H10.3, Y41D4B.4,
gfat-1, ufd-3, uba-1, cpar-1, cgh-1, kin-4, gld-4, F31F6.3, cul-3, memi-1, C10G11.6, ZK637.6, F33E11.3, T19B4.5, Y59A8B.21, bath-40, cye-1, npp-9, B0432.8, cpb-1, perm-1, T01C3.3, npp-7, gld-1, ani-2,
puf-10, lin-41, orc-1, dagl-2, cpg-3, zyg-9, Y48G1BL.5, acly-2, rad-54.L, hpo-40, T10C6.7, daz-1, R10H10.7, gld-3, Y53C12A.11, mip-1, F19B10.5, pgap-1, larp-5, rme-2, prg-1, ptc-1, usp-4, C01F1.6, memi-3,
mex-5, deps-1, T24D1.3, K11H3.4, cey-3, pid-5, mcm-2, zif-1, rpn-1, ima-2, sun-1, klp-19, ubxn-6, par-3, samp-1, rskn-1, cdc-48.1, chs-1, cyld-1, ife-3, sqv-5, cbd-1, rmh-1, gtbp-1, cpg-2
